Cancer stem cell, Undefined, Rhabdomyosarcoma
Homo sapiens, CellMarker 2.0

Papers: Nestin as a marker of cancer stem cells. Cancer science 2015 (PMID 25940879) | Designing precision medicine panels for drug refractory cancers targeting cancer stemness traits. Biochimica et biophysica acta. Reviews on cancer 2020 (PMID 33188876)
Tissue: Undefined
Condition: Rhabdomyosarcoma

Marker genes (6):
- MYC (MYC proto-oncogene, bHLH transcription factor): reported as c-Myc; review (PMID 33188876)
- PROM1 (prominin 1): reported as CD133; review (PMID 25940879, 33188876)
- CXCR4 (C-X-C motif chemokine receptor 4): review (PMID 33188876)
- ALDH: review (PMID 33188876)
- ABCG2 (ATP binding cassette subfamily G member 2 (JR blood group)): review (PMID 33188876)
- Nestin: review (PMID 25940879, 33188876)
